Disease: Cornelia de Lange syndrome 3
Species: Saccharomyces cerevisiae S288C
Database: Alliance of Genome Resources disease annotations
Description: A Cornelia de Lange syndrome that has material basis in heterozygous mutation in the SMC3 gene on chromosome 10q25.2.
Identifier: DOID:0080507
Synonyms: CDLS3; Cornelia De Lange syndrome 3 with or without midline brain defects; SMC3-RELATED CONDITION
Parent terms: is a autosomal dominant disease; is a Cornelia de Lange syndrome
Evidence codes: IEA electronic annotation

Associated genes (1):
- SMC3 (cohesin subunit SMC3): implicated via orthology, IEA based on SMC3 (Dme), SMC3 (Hsa), Smc3 (Mmu)
